Organism: Homo sapiens
Source: miEAA, miRPathDB GO Biological process mature

microRNAs (32):
- hsa-miR-186-5p
- hsa-miR-324-5p
- hsa-miR-30a-5p
- hsa-miR-324-3p
- hsa-miR-130b-3p
- hsa-miR-877-3p
- hsa-miR-222-3p
- hsa-miR-484
- hsa-miR-6838-5p
- hsa-miR-497-5p
- hsa-miR-1229-3p
- hsa-miR-6797-3p
- hsa-miR-378a-3p
- hsa-miR-548n
- hsa-miR-218-5p
- hsa-miR-92a-3p
- hsa-miR-15b-5p
- hsa-let-7b-5p
- hsa-miR-16-5p
- hsa-miR-149-5p
- hsa-miR-423-3p
- hsa-miR-548ac
- hsa-miR-615-3p
- hsa-miR-34a-5p
- hsa-miR-1296-5p
- hsa-miR-193b-3p
- hsa-miR-6076
- hsa-miR-649
- hsa-miR-4720-3p
- hsa-miR-877-5p
- hsa-miR-331-3p
- hsa-miR-1-3p

microRNA set: mRNA processing
